protein O-linked mannosylation (GO:0035269)
Homo sapiens, miEAA, GO Annotations indirect mature

microRNAs (334):
hsa-let-7a-5p, hsa-let-7b-5p, hsa-let-7c-5p, hsa-let-7d-5p, hsa-let-7e-5p, hsa-let-7f-5p, hsa-let-7g-5p, hsa-let-7i-5p, hsa-miR-101-3p, hsa-miR-106a-3p, hsa-miR-1207-5p, hsa-miR-122-5p, hsa-miR-1233-5p, hsa-miR-1238-3p, hsa-miR-124-3p, hsa-miR-1247-3p, hsa-miR-1250-3p, hsa-miR-1253, hsa-miR-125a-3p, hsa-miR-125b-2-3p, hsa-miR-1267, hsa-miR-1273h-5p, hsa-miR-128-3p, hsa-miR-1284, hsa-miR-1288-5p,
hsa-miR-129-5p, hsa-miR-1294, hsa-miR-1295b-3p, hsa-miR-1297, hsa-miR-1298-3p, hsa-miR-1305, hsa-miR-130a-3p, hsa-miR-130b-3p, hsa-miR-136-5p, hsa-miR-142-3p, hsa-miR-144-3p, hsa-miR-1468-3p, hsa-miR-146b-5p, hsa-miR-1470, hsa-miR-149-3p, hsa-miR-155-5p, hsa-miR-16-5p, hsa-miR-17-5p, hsa-miR-1827, hsa-miR-188-5p, hsa-miR-18a-5p, hsa-miR-18b-5p, hsa-miR-190a-3p, hsa-miR-1910-3p, hsa-miR-1914-5p,
hsa-miR-1915-3p, hsa-miR-192-5p, hsa-miR-193b-3p, hsa-miR-196a-5p, hsa-miR-1976, hsa-miR-19a-3p, hsa-miR-19b-3p, hsa-miR-202-3p, hsa-miR-204-5p, hsa-miR-211-5p, hsa-miR-2115-5p, hsa-miR-215-5p, hsa-miR-216a-3p, hsa-miR-218-5p, hsa-miR-219b-3p, hsa-miR-223-5p, hsa-miR-224-5p, hsa-miR-24-3p, hsa-miR-26a-5p, hsa-miR-26b-5p, hsa-miR-27a-3p, hsa-miR-27b-3p, hsa-miR-297, hsa-miR-29a-3p, hsa-miR-29b-3p,
hsa-miR-29c-3p, hsa-miR-301a-3p, hsa-miR-301b-3p, hsa-miR-3064-3p, hsa-miR-30b-3p, hsa-miR-30c-1-3p, hsa-miR-30c-2-3p, hsa-miR-30d-5p, hsa-miR-31-5p, hsa-miR-3122, hsa-miR-3126-3p, hsa-miR-3135b, hsa-miR-3136-5p, hsa-miR-3157-5p, hsa-miR-3186-5p, hsa-miR-3194-3p, hsa-miR-3199, hsa-miR-320a-3p, hsa-miR-335-3p, hsa-miR-335-5p, hsa-miR-338-3p, hsa-miR-340-3p, hsa-miR-361-5p, hsa-miR-3613-3p, hsa-miR-3614-5p,
hsa-miR-3616-5p, hsa-miR-3648, hsa-miR-3652, hsa-miR-365a-5p, hsa-miR-365b-5p, hsa-miR-3663-3p, hsa-miR-3666, hsa-miR-3668, hsa-miR-367-5p, hsa-miR-3672, hsa-miR-3681-3p, hsa-miR-3689a-3p, hsa-miR-3689b-3p, hsa-miR-3689c, hsa-miR-369-3p, hsa-miR-374a-5p, hsa-miR-374b-5p, hsa-miR-374c-5p, hsa-miR-375-3p, hsa-miR-377-5p, hsa-miR-3910, hsa-miR-3913-3p, hsa-miR-3913-5p, hsa-miR-3925-3p, hsa-miR-3929,
hsa-miR-3934-5p, hsa-miR-4251, hsa-miR-4270, hsa-miR-4271, hsa-miR-4279, hsa-miR-4283, hsa-miR-4287, hsa-miR-4294, hsa-miR-4295, hsa-miR-431-5p, hsa-miR-4310, hsa-miR-4316, hsa-miR-4326, hsa-miR-4329, hsa-miR-4423-5p, hsa-miR-4425, hsa-miR-4430, hsa-miR-4433a-3p, hsa-miR-4439, hsa-miR-4441, hsa-miR-4458, hsa-miR-4465, hsa-miR-4469, hsa-miR-4470, hsa-miR-4478,
hsa-miR-4500, hsa-miR-4501, hsa-miR-4504, hsa-miR-450a-1-3p, hsa-miR-4511, hsa-miR-4513, hsa-miR-4514, hsa-miR-4536-3p, hsa-miR-454-3p, hsa-miR-4659a-5p, hsa-miR-4659b-5p, hsa-miR-4661-3p, hsa-miR-4666a-3p, hsa-miR-4666a-5p, hsa-miR-4667-3p, hsa-miR-4668-5p, hsa-miR-4678, hsa-miR-4685-3p, hsa-miR-4691-3p, hsa-miR-4691-5p, hsa-miR-4692, hsa-miR-4693-3p, hsa-miR-4696, hsa-miR-4704-3p, hsa-miR-4715-3p,
hsa-miR-4722-3p, hsa-miR-4725-3p, hsa-miR-4728-5p, hsa-miR-4736, hsa-miR-4751, hsa-miR-4755-5p, hsa-miR-4763-3p, hsa-miR-4768-3p, hsa-miR-4779, hsa-miR-4785, hsa-miR-4795-5p, hsa-miR-485-5p, hsa-miR-489-3p, hsa-miR-497-3p, hsa-miR-498-5p, hsa-miR-5006-3p, hsa-miR-5011-5p, hsa-miR-504-3p, hsa-miR-5088-3p, hsa-miR-5093, hsa-miR-515-5p, hsa-miR-516a-3p, hsa-miR-516b-3p, hsa-miR-516b-5p, hsa-miR-5190,
hsa-miR-519a-3p, hsa-miR-519b-3p, hsa-miR-519c-3p, hsa-miR-519e-5p, hsa-miR-542-3p, hsa-miR-542-5p, hsa-miR-548a-3p, hsa-miR-548aa, hsa-miR-548aj-5p, hsa-miR-548ap-3p, hsa-miR-548ar-3p, hsa-miR-548aw, hsa-miR-548az-3p, hsa-miR-548b-3p, hsa-miR-548c-3p, hsa-miR-548e-3p, hsa-miR-548f-3p, hsa-miR-548f-5p, hsa-miR-548g-5p, hsa-miR-548p, hsa-miR-548t-3p, hsa-miR-548x-5p, hsa-miR-556-5p, hsa-miR-5581-3p, hsa-miR-5586-3p,
hsa-miR-561-3p, hsa-miR-567, hsa-miR-5689, hsa-miR-5691, hsa-miR-5692b, hsa-miR-5692c, hsa-miR-5695, hsa-miR-5698, hsa-miR-570-3p, hsa-miR-573, hsa-miR-607, hsa-miR-6086, hsa-miR-6089, hsa-miR-6124, hsa-miR-6134, hsa-miR-615-3p, hsa-miR-623, hsa-miR-625-3p, hsa-miR-627-3p, hsa-miR-630, hsa-miR-634, hsa-miR-6500-3p, hsa-miR-6501-5p, hsa-miR-6511a-5p, hsa-miR-6512-5p,
hsa-miR-6513-3p, hsa-miR-6513-5p, hsa-miR-655-3p, hsa-miR-655-5p, hsa-miR-660-3p, hsa-miR-665, hsa-miR-670-3p, hsa-miR-6727-3p, hsa-miR-6728-3p, hsa-miR-6729-3p, hsa-miR-6734-3p, hsa-miR-6747-3p, hsa-miR-6749-3p, hsa-miR-6754-5p, hsa-miR-6761-5p, hsa-miR-6764-5p, hsa-miR-6770-5p, hsa-miR-6776-3p, hsa-miR-6777-5p, hsa-miR-6778-5p, hsa-miR-6779-5p, hsa-miR-6780a-5p, hsa-miR-6780b-5p, hsa-miR-6783-5p, hsa-miR-6785-5p,
hsa-miR-6788-5p, hsa-miR-6791-3p, hsa-miR-6792-3p, hsa-miR-6796-3p, hsa-miR-6799-5p, hsa-miR-6805-3p, hsa-miR-6805-5p, hsa-miR-6808-5p, hsa-miR-6815-5p, hsa-miR-6825-5p, hsa-miR-6827-3p, hsa-miR-6829-3p, hsa-miR-6832-3p, hsa-miR-6846-5p, hsa-miR-6848-5p, hsa-miR-6849-3p, hsa-miR-6855-3p, hsa-miR-6857-3p, hsa-miR-6864-3p, hsa-miR-6865-5p, hsa-miR-6866-3p, hsa-miR-6867-3p, hsa-miR-6867-5p, hsa-miR-6869-3p, hsa-miR-6872-3p,
hsa-miR-6883-5p, hsa-miR-6884-5p, hsa-miR-6889-5p, hsa-miR-6893-5p, hsa-miR-6894-5p, hsa-miR-7106-5p, hsa-miR-7113-3p, hsa-miR-7150, hsa-miR-7157-5p, hsa-miR-7160-5p, hsa-miR-7162-3p, hsa-miR-7162-5p, hsa-miR-744-3p, hsa-miR-764, hsa-miR-767-5p, hsa-miR-769-5p, hsa-miR-7849-3p, hsa-miR-7852-3p, hsa-miR-7854-3p, hsa-miR-7977, hsa-miR-8052, hsa-miR-8055, hsa-miR-8062, hsa-miR-875-3p, hsa-miR-877-5p,
hsa-miR-887-5p, hsa-miR-890, hsa-miR-924, hsa-miR-92a-1-5p, hsa-miR-92b-5p, hsa-miR-940, hsa-miR-98-5p, hsa-miR-99a-3p, hsa-miR-99b-3p
